Organism: Schizosaccharomyces pombe
Source: Gene Ontology annotations
Aspect: biological process
Evidence codes: IEA electronic annotation; IMP mutant phenotype

Genes annotated directly (2):
- ark1 (aurora kinase): involved in, IMP PMID:11950927
- klp6 (kinesin-8 family plus-end directed microtubule motor Klp6): involved in, IEA

Further genes annotated to more specific terms (29):
asp1, bub1, bub3, cdc13, cdc2, clp1, cut12, cut2, dis2, dma1, dnt1, hhp2, klp5, mad1, mad2, mad3, mph1, par1, par2, pdk1, pim1, plo1, sid2, skp1, slp1,
spc7, SPOM_SPAC6B12.13, ubc11, wee1

GO term: regulation of mitotic sister chromatid segregation
Any process that modulates the frequency, rate or extent of sister chromatid segregation during mitosis.
Identifier: GO:0033047
Parent terms: is a regulation of sister chromatid segregation
Regulates: regulates mitotic sister chromatid segregation
Child terms with annotated genes: regulation of mitotic spindle elongation (6); negative regulation of mitotic sister chromatid segregation (14); positive regulation of mitotic sister chromatid segregation (11); regulation of mitotic cell cycle spindle assembly checkpoint (10); regulation of attachment of mitotic spindle microtubules to kinetochore (8)
